Organism: Rattus norvegicus
Source: miEAA, GO Annotations indirect mature

microRNAs (15):
- rno-miR-141-3p
- rno-miR-145-5p
- rno-miR-146a-5p
- rno-miR-192-5p
- rno-miR-200a-3p
- rno-miR-200b-3p
- rno-miR-200c-3p
- rno-miR-215
- rno-miR-27a-5p
- rno-miR-29a-3p
- rno-miR-429
- rno-miR-503-5p
- rno-miR-7a-5p
- rno-miR-7b
- rno-miR-9a-5p

microRNA set: R-SMAD binding (GO:0070412)
